Organism: Homo sapiens
Source: Gene Ontology annotations
Aspect: molecular function
Evidence codes: IBA biological aspect of ancestor; IDA direct assay; IEA electronic annotation; ISS sequence or structural similarity

Genes annotated directly (5):
- CAV3 (caveolin 3): enables, IDA PMID:19544087; IEA
- CNST: enables, IEA; ISS; IBA
- CXADR (CXADR cell adhesion molecule): enables, ISS
- GJA5 (gap junction protein alpha 5): enables, IEA
- SRC (SRC proto-oncogene, non-receptor tyrosine kinase): enables, IEA

GO term: connexin binding
Binding to a connexin, any of a group of related proteins that assemble to form gap junctions.
Identifier: GO:0071253
Parent terms: is a protein binding
